HMX2
Homo sapiens, miEAA, miRTarBase mature

microRNAs (10):
- hsa-miR-342-5p
- hsa-miR-449b-3p
- hsa-miR-4664-5p
- hsa-miR-4691-3p
- hsa-miR-5586-5p
- hsa-miR-598-5p
- hsa-miR-640
- hsa-miR-6512-3p
- hsa-miR-6720-5p
- hsa-miR-6849-3p
